# Cytosolic threonine-tgt transfer rnas (TRNA-C-THR-TGT)

Organism: Drosophila melanogaster
Source: FlyBase gene groups

Members (6):
- tRNA:Thr-TGT-1-1 (transfer RNA:Threonine-TGT 1-1)
- tRNA:Thr-TGT-2-1 (transfer RNA:Threonine-TGT 2-1)
- tRNA:Thr-TGT-2-2 (transfer RNA:Threonine-TGT 2-2)
- tRNA:Thr-TGT-2-3 (transfer RNA:Threonine-TGT 2-3)
- tRNA:Thr-TGT-2-4 (transfer RNA:Threonine-TGT 2-4)
- tRNA:Thr-TGT-2-5 (transfer RNA:Threonine-TGT 2-5)

Identifier: FBgg0000452
Parent terms: subgroup of Cytosolic threonine transfer rnas (TRNA-C-THR)
